# acrocephalosyndactylia

Organism: Caenorhabditis elegans
Source: Alliance of Genome Resources disease annotations
Evidence codes: IEA electronic annotation

A synostosis that results in craniosynostosis and syndactyly.

Associated genes (2):
- egl-15 (Myoblast growth factor receptor egl-15;receptor protein-tyrosine kinase): implicated via orthology, IEA based on FGFR2 (Hsa); IEA based on FGFR1 (Hsa), FGFR2 (Hsa), Fgfr2 (Mmu)
- hlh-8 (Twist-related protein): implicated via orthology, IEA based on TWIST1 (Hsa)

Further genes annotated to more specific terms (2):
- tra-1 (Sex-determining transformer protein 1)
- ztf-14 (C2H2-type domain-containing protein)

Identifier: DOID:12960
Synonyms: Acrocephalosyndactyly (Apert); Acrocephalosyndactyly, Type 1; Acrocephaly, Skull Asymmetry, and Mild Syndactyly; ACS1; Apert Crouzon Disease; Apert Syndrome
Parent terms: is a syndactyly; is a synostosis; is a craniosynostosis
Child terms with annotated genes: Pfeiffer syndrome (1); Greig cephalopolysyndactyly syndrome (2); Saethre-Chotzen syndrome (2)
